Organism: Aspergillus nidulans FGSC A4
Source: Gene Ontology annotations
Aspect: molecular function
Evidence codes: IBA biological aspect of ancestor; IEA electronic annotation; ISS sequence or structural similarity

Genes annotated directly (1):
- fpr4: enables, IBA; IEA; ISS

Genes annotated directly: enables, IBA; IEA (15):
- cpr6
- rrd2
- pin1 (peptidylprolyl isomerase ESS1)
- rrd1
- cyp10
- fprA
- cpr2
- cyp1
- cyp4 (peptidylprolyl isomerase cypA)
- ANIA_08605 (peptidylprolyl isomerase cyp1)
- fkbB
- cyp3 (peptidylprolyl isomerase cyp4)
- ANIA_00380 (protein cyp10)
- ANIA_08631 (peptidylprolyl isomerase FKBP2)
- fkbp3 (peptidylprolyl isomerase family protein FKBP4)

Genes annotated directly: enables, IEA (4):
cyp8, cyp6, cwc27, pin4

GO term: peptidyl-prolyl cis-trans isomerase activity
Catalysis of the reaction: peptidyl-proline (omega=180) = peptidyl-proline (omega=0).
Identifier: GO:0003755
Synonyms: cis-trans proline isomerase activity
Parent terms: is a cis-trans isomerase activity; is a catalytic activity, acting on a protein
